Organism: Danio rerio
Source: Alliance of Genome Resources curated wild-type expression
Aspect: zebrafish anatomy
Further genes annotated only to more specific terms: 4148

Genes expressed here (4):
- crk (CRK proto-oncogene, adaptor protein): (Hatching:Pec-fin, RNA in situ) PMID:34268820; (Pharyngula:Prim-5, RNA in situ) PMID:34268820; 3 more
- crkl (CRK like proto-oncogene, adaptor protein): (Larval:Protruding-mouth, RNA in situ) PMID:34268820; (Hatching:Long-pec, RNA in situ) PMID:34268820; 2 more
- rlbp1a (retinaldehyde binding protein 1a): (Pharyngula:Prim-5, RNA in situ) PMID:18502992
- rlbp1b (retinaldehyde binding protein 1b): (Pharyngula:Prim-5, RNA in situ) PMID:18502992

Structure: visual system
Sensory system responsible for the perception of light.
Identifier: ZFA:0001127
Parent terms: is a sensory system
Child terms with annotated genes: epiphysis (607); eye (4007)
